# calcium ion transmembrane transport

Organism: Rattus norvegicus
Source: Gene Ontology annotations
Aspect: biological process
Evidence codes: IBA biological aspect of ancestor; IDA direct assay; IEA electronic annotation; IGI genetic interaction; IMP mutant phenotype; ISO sequence orthology; ISS sequence or structural similarity

A process in which a calcium ion is transported from one side of a membrane to the other by means of some agent such as a transporter or pore.

Genes annotated directly (34):
- Atp2a1 (ATPase sarcoplasmic/endoplasmic reticulum Ca2+ transporting 1): involved in, IDA PMID:9843705; IBA
- Atp2a2 (ATPase sarcoplasmic/endoplasmic reticulum Ca2+ transporting 2): involved in, IDA (occurs in heart; occurs in sarcoplasmic reticulum membrane) PMID:9851937; IBA; ISO
- Atp2a3 (ATPase sarcoplasmic/endoplasmic reticulum Ca2+ transporting 3): involved in, IDA (occurs in endoplasmic reticulum membrane) PMID:11956212; IDA PMID:9843705; IBA; ISO
- Atp2b4 (ATPase plasma membrane Ca2+ transporting 4): involved in, IMP PMID:21325503; IEA; ISO
- Cacna2d1 (calcium voltage-gated channel auxiliary subunit alpha2delta 1): involved in, IDA PMID:25527503; ISO
- Cacnb3 (calcium voltage-gated channel auxiliary subunit beta 3): involved in, IDA PMID:25527503; IEA; ISO
- Grin1 (glutamate ionotropic receptor NMDA type subunit 1): involved in, IDA PMID:1350383; IDA PMID:1388270; IDA PMID:1834949; IDA PMID:8428958; 3 more
- Nalcn (sodium leak channel, non-selective): involved in, ISS; ISO
- P2rx3 (purinergic receptor P2X 3): involved in, IDA PMID:8961184; IBA; ISO
- P2rx4 (purinergic receptor P2X 4): involved in, IDA PMID:8551329; IBA; ISO
- P2ry12 (purinergic receptor P2Y12): involved in, IDA PMID:12080041
- Ryr2 (ryanodine receptor 2): acts upstream of or within, ISO | involved in, IMP PMID:19116207; IEA; ISO
- Slc24a1 (solute carrier family 24 member 1): involved in, IDA PMID:10751314; IBA; IEA; ISO
- Slc24a2 (solute carrier family 24 member 2): involved in, IDA PMID:11342562; IMP PMID:15534861; IBA; IEA; 1 more
- Slc24a3 (solute carrier family 24 member 3): involved in, IBA; ISO
- Slc24a4 (solute carrier family 24 member 4): involved in, IBA; IEA; ISO
- Slc24a5 (solute carrier family 24 member 5): involved in, IBA; IEA
- Slc8a1 (solute carrier family 8 member A1): involved in, IDA PMID:11342562; IMP PMID:17215351; IMP PMID:20447431; IGI with Slc8a2, Slc8a3 (occurs in trigeminal ganglion; occurs in neuron) PMID:23628073; 1 more
- Slc8a2 (solute carrier family 8 member A2): involved in, IGI with Slc8a3, Slc8a1 (occurs in trigeminal ganglion; occurs in neuron) PMID:23628073; IDA (occurs in plasma membrane) PMID:8021246; ISO
- Slc8a3 (solute carrier family 8 member A3): involved in, IGI with Slc8a2, Slc8a1 (occurs in trigeminal ganglion; occurs in neuron) PMID:23628073; IEA; ISO
- Tmco1 (transmembrane and coiled-coil domains 1): involved in, ISS; IEA; ISO
- Trpa1 (transient receptor potential cation channel, subfamily A, member 1): involved in, ISS; IEA; ISO
- Trpc1 (transient receptor potential cation channel, subfamily C, member 1): involved in, IEA; IBA; ISO
- Trpc2 (transient receptor potential cation channel subfamily C member 2): involved in, IEA; IBA
- Trpc3 (transient receptor potential cation channel, subfamily C, member 3): involved in, IEA; IBA; ISO
- Trpc4 (transient receptor potential cation channel, subfamily C, member 4): involved in, IEA; IBA; ISO
- Trpc7 (transient receptor potential cation channel, subfamily C, member 7): involved in, IEA; IBA
- Trpm2 (transient receptor potential cation channel, subfamily M, member 2): involved in, ISS; ISO
- Trpm8 (transient receptor potential cation channel, subfamily M, member 8): involved in, IDA PMID:11882888; IBA
- Trpv1 (transient receptor potential cation channel, subfamily V, member 1): involved in, IDA PMID:11226139; IMP PMID:17582331
- Trpv4 (transient receptor potential cation channel, subfamily V, member 4): involved in, IMP PMID:23136043; IEA; ISO
- Trpv5 (transient receptor potential cation channel, subfamily V, member 5): involved in, IMP PMID:10875938; IEA; ISO
- Trpv6 (transient receptor potential cation channel, subfamily V, member 6): involved in, IDA PMID:10428857; IDA PMID:27296226; ISO
- Xndc1n (XRCC1 N-terminal domain containing 1, N-terminal like): involved in, IEA; IBA

Genes annotated directly: involved in, IEA (60):
Ncs1, Stim2, Cacng3, Anxa5, Tmem37, Atp2b3, Stim1, Trpc6, Slc30a1, Cacna2d2, Cacna1i, Pkdrej, Cacng7, Faim2, Pkd2l2, Cacng5, Cacna1s, Itpr3, Grm7, Orai2, Pkd1l2, Cacna1h, Cacng4, Catsper1, Catsper3,
Trpm4, Sec61a2, Itpr1, Atp2b1, Grin3b, Catsper2, Calhm1, Catsper4, Cacng2, Cachd1, Oprm1, Panx3, Pkd1l1, Pkd2l1, Ano9, Panx1, Tmbim6, Cacna2d3, Psen1, Trpc5, Grin3a, Trpv2, AABR07005775.1, Gpm6a, Cacna1f,
Sec61a1, Orai3, Grina, Tmbim7, Itpr2, Cacnb1, Atp2b2, Cacnb2, Cacng8, Ryr3

Genes annotated directly: involved in, IEA; ISO (13):
Ano6, Cacna1a, Cacna1c, Cacna1g, Cacnb4, Edn1, Ednrb, Gas6, Itgav, Pkd1, Ryr1, Trpm3, Trpm6

Genes annotated directly: involved in, IBA (8):
P2rx2, P2rx7, Atp2c2, P2rx1, Atp2c1, P2rx5, P2rx6, Tmem165

Genes annotated directly: acts upstream of or within, ISO (9):
- Kcnj8 (potassium inwardly-rectifying channel, subfamily J, member 8)
- Grxcr1 (glutaredoxin and cysteine rich domain containing 1)
- Tmc1 (transmembrane channel-like 1)
- Catspert (catsper channel auxiliary subunit tau)
- Asic1 (acid sensing ion channel subunit 1)
- Slc25a25 (solute carrier family 25 member 25)
- Mcur1 (mitochondrial calcium uniporter regulator 1)
- Slc8b1 (solute carrier family 8 member B1)
- Tmc2 (transmembrane channel-like 2)

Genes annotated directly: involved in, ISO (9):
Asph, Cacna2d4, Ednra, Grin2a, Mcoln1, Orai1, Pkd1l3, Scn11a, Trpm7

Genes annotated directly: acts upstream of or within, ISO | involved in, IEA (4):
- Cacna1b (calcium voltage-gated channel subunit alpha1 B)
- Cacna1d (calcium voltage-gated channel subunit alpha1 D)
- Cacna1e (calcium voltage-gated channel subunit alpha1 E)
- Cacng1 (calcium voltage-gated channel auxiliary subunit gamma 1)

Further genes annotated to more specific terms (67):
Afg3l2, Bhlha15, Ccl19, Ccl21, Ccl3, Ccn2, Ccr5, Ccr7, Cherp, Ddit3, ENSRNOG00000066493, Ero1a, F2r, Faslg, Fgf2, Fkbp1a, Fkbp1b, Ghitm, Glp1r, Gp1ba, Gp1bb, Gp5, Gp9, Grin2b, Grin2c,
Grin2d, Hspa9, Htr2a, Htr2b, Htr2c, Ibtk, Lck, Letm1, Letm2, Maip1, Mcu, Mcub, Micu1, Micu2, Micu3, Nol3, Opa1, Pawr, Plcb1, Plcb2, Plcb3, Plcb4, Plce1, Plcg1, Plcg2,
Plcl1, Plcl2, Ptprc, Selenon, Slc25a23, Slc35g1, Tmem38a, Tmem38b, Tmem65, Tpcn2, Trdn, Trpm1, Trpv3, Vdac1, Wnt3a, Xcl1, Xcr1

Identifier: GO:0070588
Synonyms: calcium ion membrane transport; transmembrane calcium transport
Parent terms: is a calcium ion transport; is a monoatomic cation transmembrane transport
Child terms with annotated genes: mitochondrial calcium ion transmembrane transport (22); calcium ion transmembrane transport via high voltage-gated calcium channel (3); calcium ion transmembrane transport via low voltage-gated calcium channel (1); calcium ion transmembrane import into cytosol (84); calcium ion transport from cytosol to endoplasmic reticulum (2); calcium ion export across plasma membrane (7)
